# SREBF1 (mouse)

Organism: Mus musculus
Source: Enrichr library TRANSFAC and JASPAR PWMs
Set type: genes with a predicted binding motif of a transcription factor near the promoter
Resource: http://jaspar.genereg.net/html/DOWNLOAD/

Genes (1730):
Praf2, Or9g3, Ptprr, Dynlt1c, Idi1, Tpte, Or5an11, S100a2, Usp26, Polr3k, Cdh20, Srf, Gsk3b, Pdzrn4, Serpina1c, Cfap263, Cts7, Ryr3, Slc24a5, Cenpq, Nppa, Apol7c, Tln2, S100a7l2, Clec2m,
Tbx22, Tle4, Otulin, Hoxd4, Zfp688, Ylpm1, Tasp1, Znhit3, Col6a4, Sult1b1, Reep2, Stard5, Ankrd49, Iqcf1, Lingo2, Klk1, Fgd6, Defa23, Sult1c2, Cpxcr1, 4930563M21Rik, Dctn3, Rbpms2, Shisa5, Slc14a1,
Dnmt1, Papolg, Slc41a1, Ly6g6c, Svs6, Ca1, Ap1s2, Cfap91, Rnd3, Vmn1r124, Nbl1, Nphp4, Ifna12, Serpini1, Or5aq1b, Kansl3, Hnrnph2, Zfp940, Adamts14, Mpv17l2, Cfap95, Arrb2, Trim55, Rnf34, Kcne3,
Pip, Or8g37, Ankmy1, 1700029F12Rik, Mlh1, Or52d3, Vmn1r54, Bhmt, Cyp20a1, Agpat1, Vmn1r157, Tmem40, Pnrc1, Arhgef3, H3c8, Sp2, Plcl1, Chn1, Pabir3, Sfmbt2, Zfp961, Or4a15, Dop1b, Mospd3, Vmn2r115,
Ncapg2, Tmem256, Mrpl44, Or10a2, Or9s23, Pglyrp2, Shtn1, Vmn1r125, Or56a4, Pate11, Cd101, Tex38, Sh3bp2, Or6f1, Tomm40, Pramel48, Or8k41, Or4p18, Epha1, Pramel17, Gpx4, Slco1b2, Tdo2, Pate14, Rfx2,
Magea3, Apol7a, Spata20, Serpina3m, Xpo6, Pate12, Stmn2, Vbp1, Slc39a1, EU599041, Hpgds, Vmn1r201, Gm4567, Ctag2, Nqo2, Gcm1, Cyp2c54, Sval3, Col11a1, E2f1, Obox1, 2300002M23Rik, Vmn1r238, Igfbp7, Qtman,
Or14a258, Gm15085, Zbtb5, Slc22a29, Acbd6, Vmn1r107, Kbtbd3, Grem2, Nuggc, Med24, Gm15455, Degs1l, Gprc6a, Pdss1, Prkdc, S100a8, Prmt5, Or5m11, Ces2b, LOC434960, Or52e4, Pramel57, Myo3a, Arid3b, Pdcl,
Nudt16, Cacna1f, Ruvbl2, Ccn6, Ccdc22, Cacnb4, Rpn2, Zfp687, Cyp2r1, Ifit3b, Vmn1r95, H2-M10.5, Hsd3b3, Lrtm1, Prpf19, Fkbp1b, Nr5a2, Vmn1r3, Tmem236, Galt, Ear2, Rcn3, Or52ab2, Wdfy4, Cpne9,
Taf1a, Ehd4, Pik3cd, Or6c217, Mrap2, Nrl, Dnajc5, Stat2, Slc25a30, Or8g54, Arid4a, Mageb1, Arx, G3bp1, Exo1, H2-M3, Dnajc6, Sqor, Clec10a, Zmpste24, Uimc1, BC030307, Col9a1, Tsga8, Arrdc2,
Or14j10, AU023871, Ccl1, Nudt2, STRA13, Srpx, Zfp975, Ms4a20, Vmn1r2, Pcdh20, BC051665, Vmn1r48, Nme7, Cyp4a12a, Sfpq, Ccnb2, Ssxb13, Ctnnd1, AU021034, Slco3a1, Fxn, Trim61, Dync2h1, Rnf6, Calhm6,
4921509C19Rik, Vmn1r126, Muc19, F10, Ptprf, Ms4a4c, Npc1, Vmn1r114, Or10al5, Nsdhl, Dnajc5b, Mavs, Slc22a19, Ppp1r3c, Ido1, Trim2, Cavin2, Klk9, Lgals3bp, Gpm6b, Alppl2, Slc36a4, Dctpp1, BC049730, Brf2,
Krt86, Cdsn, Serpina1f, Xrcc3, Acot10, Tnrc6b, Slc2a8, Optc, E330034G19Rik, Fmo13, Adat2, Zup1, Gja8, Mettl18, Stip1, Zfp322a, Maged2, Spink14, Ear12, Nkx3-2, Prl8a8, Card19, Vmn1r242, Smr2, Olfm4,
Mxd1, Ly6a, Mindy2, Tas2r120, Zfp367, Prss3l, Or6c215, Hnrnpll, Prr5l, Serpina1e, Or4f4b, Gm15107, Rbsn, Tpbg, Defb13, Mto1, Loxhd1, Bloc1s3, Blzf1, Gm4987, Pan2, Or5m8, Atp6v0e2, Gins1, Snrnp40,
Vnn3, Oosp2, Itprid1, Tex24, Tmprss13, Klhl20, Slc22a13, H2ac22, Or10ad1c, Pin1, Itga5, Kcnab2, Coa7, Gm14743, Or4d10b, Defa30, Itgad, Prnp, Vmn1r120, Ugt1a10, Kdg4, Drgx, Plekhg5, Wdr64, Kif18a,
Unc13c, Cyp2a12, Ppp2r1a, Opa3, Ccdc32, Ola1, Khsrp, Aldoart1, Acyp1, Sertad2, Dnajb11, Fam72a, Grwd1, Usf3, Ifi27l2b, Pacrgl, Vmn1r236, Lztfl1, Tdrkh, Sesn3, Osbp, Ticrr, Or5g27, Celsr3, Vmn2r78,
Sigmar1, Adam18, Gm17019, Or11g7, Vmn1r258, 2610008E11Rik, Gpr85, Rsph1, Xlr3b, Reep6, Defb12, Got1, Mov10l1, Fam47e, Lrrc4c, Adnp2, Fus, Ms4a6d, Zfp992, Or8g19, Defb39, Spsb3, Ppm1b, Vmn1r127, Aggf1,
Kif3b, Gpr75, Vmn1r11, Adhfe1, Rcc1l, Nudt21, Cdkn3, Siglece, Pdia4, Ilkap, Nt5dc1, Gbf1, Rassf7, Nav2, Ces2a, Hmgb2, Slc16a3, Psma5-ps, Rnf5, Vmn1r250, Rps8, Top2b, Vmn1r115, Zfp868, Hnrnpr,
Gm10439, Zfp976, Vmn1r72, Suv39h1, Cfap43, Camk4, Dcst1, Tas2r119, Slc16a14, Pramex1, Or2t6, Ott, Ces3b, Mapkapk3, Nol4, H1f5, Ankhd1, Bmal1, Or6n1, Pqbp1, Mybphl, Egfl7, Zcchc17, Angel1, Vmn1r135,
Zbtb3, Med19, Ptges2, Cabs1, Ndst2, Or5k17, Hexim1, Rad51ap1, Spatc1l, Vmn1r259, CYPT9, Sema4a, Srp54c, Nr1i3, Mettl15, Krt88, Zfp616, Cbs, Nlrp4g, Hspb6, Izumo1, Ppp2r5d, Sall4, Vwc2, Cpa6,
Cdc45, Zfp748, Dennd4a, Ear3, Gpat2, Coa6, Gfra4, Pate7, Or1e19, Mnx1, Cetn3, BC016579, Phax, Rpa3, Or7e178, Slc1a4, Dnajc27, Ear10, Stk26, Adam24, Zfp1008, Lrp2bp, Dnase1, Gp6, Rasa4,
Or10j7, Anxa13, Hgd, Gk, Or6k4, Hykk, Or8b53, Luzp4, Chrm1, Brca1, Rhox3h, Gm5409, Zfp941, Tdpoz7, Prl7d1, Ogfod1, Oosp3, Drc3, Or52a20, Or5m13b, Vmn1r151, Krtap6-2, Ivd, Rbbp9, Tas2r122,
Cldn11, Spin2c, Dlx3, Cnot3, 1700031F05Rik, Rpl10, Cyp2j7, Lypd8, Prl5a1, Dnmt3l, Nanos1, Areg, F2rl1, Lime1, Zfp691, Dapp1, Snx15, Lbhd2, Snrpn, Rps6ka2, Tnfrsf9, Clec2d, Rnaseh1, Zfp934, Vmn1r195,
Zfp386, Med29, Or8h10, Klf9, Fsd1, Insig2, Zfp287, Kdm3b, Tbx3, Or5m11b, Polm, Ralbp1, Or5k16, Jhy, Tm9sf4, Ambn, Aamp, Or51f5, Cenatac, Armc1, Col17a1, Gm12695, Catsper2, Spon1, Pycr2,
Ssr3, Dusp7, Nckipsd, Paip2b, Pkp4, 4933427D06Rik, Bank1, Lzts1, H3c7, Pdxp, H2bc7, Per3, Ppp1r3f, Speer4a2, Epb41, Fthl17b, Pm20d1, Kctd7, Rnf13, Setd3, Vmn2r44, Pnpo, Pcdhb10, Eola1, Gpc2,
Cdk5rap3, Rbbp8, Cps1, Tmem190, Acnat1, Mak, Or6z7, Cldn16, Meak7, Cypt4, Cyld, Or4d6, Cysltr2, Or1e22, Efna3, Tom1l2, Ly6g6e, Or4f14b, Vmn2r57, Esco2, Klra17, Tmbim7, Pramel11, Nat1, Smgc,
H2-M5, Omt2b, Vmn1r47, Coq2, Plscr5, Trdmt1, Pogz, Ehhadh, Or5b101, Gtf2b, Amy2a3, Acat1, Lipf, Zfp37, Syna, Shisa7, Fuca1, Ear1, Or5w17, Mrpl16, Or4c52, Mical2, Gm15097, Arln, Klhl23,
Cdk20, Naip7, Cdc50c, Sufu, Myoc, Lhpp, Kctd14, Il36a, Ssx2ip, Pla2g2d, Or5p81, St7l, Napsa, Sun2, Zfp143, Mettl3, Gm16387, Gna12, Gm5622, Or4f47, Serpinb9d, Sytl4, Yeats4, Aunip, Epm2aip1,
Zfp648, Arhgap15, Cyp24a1, Prdm8, Slc14a2, Acaa1b, Sptssb, Sprr2a2, Or3a1, Gstt3, Pou3f4, Rcan2, Cldn34b3, Vmn2r28, Mrgprx2, Lrriq3, Zfp488, Obox3, Cfap36, Dapk3, Naip2, G6pc1, Alyreffm10, Speer4b, AU015228,
Gm10220, Or10u3, Or5ak23, Ms4a3, Ubald2, Nono, Mta3, Mphosph8, Or5p6, Morn4, Insm1, Vmn2r62, Tprg1l, Hoxd12, Psd3, Trmt10b, Stat3, Kif4, Zfp292, C1qtnf1, Btnl1, H2ac7, Ckap5, Ung, Or51e2,
Zfp382, Ghr, Fthl17e, Pabir2, Chrna6, Bpifb4, Hoxa13, Vmn1r233, Prim1, Pate13, Eif2ak3, Mettl16, Trat1, Pwwp2a, Cdh15, Trim30d, Vmn1r104, Lce3c, Dnajb3, Tcerg1, Brsk2, Gm9, Gm2663, Uba1y, Eri1,
BC068281, Or5h24-ps1, Sirt3, Vmn1r252, BC053393, Xbp1, Sprr2a1, Vmn1r122, Mid2, Plekhf1, Tas2r124, Mxd4, LOC100504232, Slc16a10, Rgs9, Or11g27, Hat1, Cyp2j8, Rbms2, Hnrnpa1, Zfp759, Bsdc1, Tprn, Or5t16, Spag17,
Rab40c, H2-D1, Sdcbp2, Or6c5c, Insr, Phgr1, Tex261, Or51h5, Sox4, Ngdn, Pdp2, Zeb2, Epha10, Ube2t, Cks1brt, Map3k3, Gys1, Cep57, Or11h4b, Cyp2u1, Vmn1r255, Ghitm, LOC100504323, 4933402J07Rik, Ugt1a5,
Or51e1, Tas2r121, Vmn1r111, Tspyl2, Rtl9, Or5t17, Cby2, Pmf1, Sp1, Or5p68, Vmn2r109, Or10ak9, Akr1cl, Tmx3, Gng10, Tmem184a, Ufm1, Herpud1, Pmp22, Clec2i, Cacna1g, Mrpl51, Zfp446, Or1o4, Actl6a,
Vwa5a, Or6c216, Armcx4, Hrg, Prex2, Rps23, Fetub, Rtraf, Eif3e, Stxbp5, Cox6b2, Atg2a, Tekt3, 1700010B08Rik, Il25, Dennd10, Ankrd16, Wnt7a, Ccdc89, Ccdc85a, Or52s1, Eepd1, Nlk, Rtn4, Bend6,
Bace1, Pex2, Cnep1r1, Spag5, Spink1, Cyp2c38, Rbm25, Tut1, Pdcd2l, Ugt2b38, Cypt12, Slc25a25, Gm10662, Grpel1, Katnb1, Terb2, Vmn1r180, Ccdc175, Gm5087, Cyp2c70, Wdr41, Fthl17c, Ugt1a9, Grcc10, Or6c35,
Nfatc3, Cacna1i, Cuta, Nlrp9a, Csta2, Gsdma2, Defa31, Nek11, Ssxb15, Hspb3, Tgds, Septin4, Vmn1r68, Arnt, Ptger3, Klhl4, Fam221a, Defa17, St3gal3, Zfp97, LOC100503388, Zfp46, Clstn3, Tma7, Cnih4,
Rab5b, Ccdc152, Lancl2, Acss2, Zdhhc9, Gm14461, Vmn1r36, Vmn1r100, Gucy2c, Fam170a, Cyb5a, Aste1, Zfyve19, Gjd4, Dexi, Rab26, Commd6, Cdca2, Shc1, Ufd1, Zfp808, Lrch2, Emd, Cdhr1, Trim10,
Emcn, Swi5, Ctla2a, Or7g16, Pi4k2a, Ces3a, Gla, Cks1b, Rhbdd1, Slc22a2, Galp, Rabl3, Rbl1, Hbp1, Rtn2, Il11ra3, Smarcal1, Tgtp2, Vmn1r8, Gfpt2, Or2a54, LOC100502831, Or6b1, Or4p22, Vmn1r160,
Cables2, Mylip, Or9i16, Or6c208, Dusp18, Arhgap22, Zfp457, BC049715, Vmn1r218, Dtna, Spata18, Cops3, Urm1, Srgap2, Vmn1r81, Cenpk, Hmgn5, Gtf2e2, Krtap1-5, CML3, Trim34a, Camta1, 1810014F10RIK, Pcnt, Slfn2,
Xlr3c, Lmntd2, Ptrhd1, Ptpn18, Apol10a, Sptlc3, Rspo2, Or7a39, Rnf133, Ece1, Or51aa2, Cnot1, Prss3, Retnla, Bcl6b, Pcdhb16, Defb7, Osbpl9, Noxa1, Plekhs1, Csn2, Cldn23, Or2h1b, Tia1, Mrps2,
BC037034, Nrdc, Zfp106, Meltf, Golga7, Cyp2e1, Mplkipl1, LOC100039574, Vmn1r186, Fnd3c2, Ttll5, Adam26a, Fbxo7, Zic3, Fggy, Spata31, Mtfr1, Fbxl20, Amy2a2, 3300002I08Rik, Or2t49, Gria3, Obox2, Pcdh18, Trim15,
Hnrnpul1, Incenp, Cs, Or10q3, Ly6m, Slc25a42, Atp6v1g3, Or5e1, Or9a2, Vmn1r139, Fcgbpl1, St8sia6, Or10q12, Potefam3e, Igsf9b, Gm9758, Fut2, Slc16a11, Zfp451, Zfp711, Hnrnpc, Or2at4, Lrrc74a, Zp1, Zfyve1,
Ube2c, Lpp, Lmo7, Rab17, Tcaf2, Or5o1, Ctnna3, Usp17ld, Ces1b, AI987944, Nubp2, Sh2d2a, Ormdl2, Pacs2, Pdcd5, Rhobtb3, Gvin1, Uhrf1, Mageb2, Cldnd2, Kif24, Zscan2, Speer4d, Vmn1r163, Cldn34a,
Echdc1, Vmn1r26, Nkpd1, Sarnp, Tes, Or1e31, Lman2l, Lrrc61, Pnma3, Vmn1r88, Vmn1r67, Ilf2, Map6, Faap24, Pcx, Or10j27, Shcbp1, Gm1123, Atp5me, Ergic2, Sft2d3, Decr2, Nt5c2, Il21, Camkk1,
Clec4g, Ctrc, Bglap3, Gm5591, Chtf18, Fam53b, Cnbd2, C8b, Drc7, Aspm, Vmn1r43, Or5b121, Cd14, Vmn1r79, Vmn1r165, Slc25a53, Resf1, Kplce, Apln, Atpaf2, Chd6, Pak3, Gm5150, Tmcc1, Skic3,
Or4c15b, Spcs3, Or8b3, Stk38l, Or9i1b, Acoxl, Rab7b, Cdipt, Acp5, C2cd3, Rp2, Fam117a, Vmn1r155, Frrs1, Gm5938, Taar8c, Slc10a6, Wasf2, Nicn1, Gm16367, Or10h28, Setd5, Vmn1r24, Prdm9, Pttg1ip,
Smpd5, Ica1l, Pramel52-ps, Sertad3, Or8b41, Gbp11, Usp5, Ces1c, Or5g23, Cnnm1, St3gal5, Rgs4, Vmn1r138, Cdcp3, Amy2a4, Copz1, Ndufs4, Hnrnpf, Ap4b1, Rnase2b, Cd1d2, Dcaf11, H2bc22, Pcdhgc4, Ddx41,
Spag1, Nherf1, Nfe2l1, Gpr33, Trim60, Ctf1, Cep135, Olig2, Flywch2, Fancb, Tbccd1, Rab11b, Wdr89, Zfyve16, Vmn1r37, Zfyve21, Hmg20a, H2ap, Bsph1, 5031410I06Rik, Cyp2ab1, Dnaaf6rt, Lzts3, H2ab1, Dolpp1,
Nusap1, Rtl3, Klra2, Adh7, Elavl4, Vmn1r137, Or4c100, Poglut3, Otud1, Itm2c, Gm10670, Il10ra, Gm94, Or8g28, Anks1b, Mmp28, Dnajc4, Cd320, Map4, Adamts8, Rab4b, H2ax, Cox7b2, H2bc3, Rdh12,
Sema6b, Atp2b4, Cep295, Sulf1, Gsdmc, Akr1c14, Gp2, Vmn1r116, Cfap65, AW146154, BC030500, Prl8a9, Enox2, Gmppb, Or1e1c, Vmn2r120, Vmn1r254, Aadacl4fm5, Spaca5, Per1, Ppp1r3g, Trpv4, Mettl27, Gm15127, Ak4,
Tnpo2, Sgk1, Cyp2c50, Trappc6a, Entrep2, Zfp60, Obox5, Mrpl38, Spag11a, Smdt1, Gnrhr, Pdha2, Bmp10, Hspa5, Ifi209, Gzmf, Tnfrsf23, Vmn1r235, Wbp11, Asf1b, Adam11, Ift27, Serpina3c, AU018829, Slc28a2,
Exog, Lcp2, Atp8a2, Tas2r130, Chlsn, Gdap1l1, Sult2a7, Or8g27, Dnaaf9, Grk6, Vmn1r28, Or2d3, Aadac, Fthl17d, Mep1a, Naa60, Ccser2, Zdhhc12, Cyp2c67, Pgp, Vmn1r123, Prxl2a, Mmab, Actr3b, Spmip7,
Triobp, Dynlt1b, Or9s18, Hmgn1, Frem3, Or5d39, Dele1, Hacl2, Mkln1, Slc2a7, Utp20, H2al3, Krtap6-5, Stk35, Vmn1r42, Vmn1r131, Scmh1, Cyp3a25, Hk2, Cntnap5a, 1700029H14Rik, Ugt2b5, Chit1, Ocm, Kctd9,
Rln1, Vmn1r248, Fryl, Tas2r143, Cyp2c68, Prss48, Mdp1, Vmn1r130, V1rd18, Il13ra1, Sema7a, Or4c117, Tesk2, Or14c41, Fshb, Nap1l1, Hmgcs1, Gm14151, Mre11a, Or9i2, Trnp1, Gm9839, Zfp1005, Gria4, Gnai2,
Krt33b, Hoxb8, Hgs, Or8i2, Ceacam2, Or10w1, Or2w2, Btnl7-ps, Golph3l, Speer4e1, Lratd1, Ovch2, H3c3, Atrx, Or5b106, Hey1, Hdgfl2, Kifc5b, Glrx3, Rnf112, Dlg3, Scgb1b2, Ca15, Prr30, H2-M9,
Ggt7, Or5h17, Sprr2b, Hcar2, Slc5a4b, Zswim4, Rhag, Zkscan17, Rps6ka5, Plekha6, Ube2i, Oxgr1, Oas1a, Kcng4, Sin3a, Lrrc26, Scn9a, Klk1b22, Serpina11, Hdx, Taar6, Vmn1r245, Ulbp1, Rpusd1, Saxo2,
Ap2a1, Hdac8, 2310022A10Rik, Spopfm2, Usp28, Rab10, Krt81, Cyp4f14, Fcrl2, 4933412E24Rik, Lrch4, Pianp, Spata31e3, Gmfb, Prl2a1, Lrrc56, BC053749, Vmn1r257, Gstm1, Zfp951, Prl2b1, Smr3a, Naglu, Fancf, Rgmb,
Eci3, Mroh8, Or2b2b, Defa3, Cyp2c40, Zfp39, Or10ab5, Obscn, Hint2, Dact3, Vmn1r166, Men1, Krt26, Or10x4, Vmn1r112, Nlgn3, Crb1, Zfp882, Pcdhgb8, Alg9, CYPT10, Vmn2r117, Akap13, Hsp90b1, AF366264,
Kctd2, Slc27a5, Ppp1r7, Sptssa, Ska2, Wfdc17, Ube2u, Adam33, Vmn1r159, Kdm2b, Gmds, Gcnt1, Phf11c, Or9k2, Or8g35, Mid1, Or9g8, Gm15080, Cyp2d40, Polr2k, Ecm1, Cyp2d10, Or10j3, V1rd19, Mtmr9,
Rasgef1c, Fhl1, Vmn1r7, Klk1b8, Etl4, Immt, Adh6a, Actl7a, Cyp2b9, Aadacl2fm2, Jmjd8, Derl2, Pimreg, LOC664987, Dcun1d4, Lrrfip1, Fdft1, Slc9a3, Dynlt1f, Lamtor4, Or52w1, Vmn1r247, Vmn2r-ps158, Svs4, Myl1,
Synm, Ppp6r3, Atp5mc1, Cfdp1, Foxn3, Abca12, Mptx1, Cyp2c37, Arrdc5, Try5, BC117090, Pdgfc, Vmn1r121, 1700024G13Rik, Foxred2, Isoc2a, Or2l5, Aoah, Obp1a, Vmn1r118, Or8b54, Obox7, Hdhd5, Tmx2, Calcb,
Ptk2b, Rnf168, Agfg2, Rasa3, Hoxc13, Pramel28, Ap4m1, Arid5a, Atf6b, Scfd2, Mageb5, Eeig1, Cdk2ap2, Mecp2, Or8b46, Gm10665, Rbm4, Hps3, Ddx60, C87414, Itpr2, Ppp1r14bl, Tmem229b, Or4a66, Cavin3,
Mon1b, Or8k37, Enpp4, BY080835, Zdhhc5, Vmn1r94, Ensa, Lce1g, Larp4b, Or8c9, Or5ak4, Brip1, Slc24a3, Magea2, Fdps, Akr1c6, Cfap47, Gldc, Vmn1r142, Vmn1r152, Vmn1r244, Krtap2-21, Zng1, Fthl17f, Zfp869,
Pecam1, Marchf1, Zfp790, Arl4a, Clca4c-ps, Tdpoz2, Fgd4, Lrg1, Or2b6, Vmn1r103, Mrc1, Tmem183a, Xlr3a, Sftpc, Col6a6, Gykl1, Krtap27-1, Speer4a1, Cct8, Gm5891, Selenom, Semp2l1, Tas2r125, Glra1, Mrps22,
Gm3604, Cyp2c69, Serpinb3c, Il1rapl1, Rtel1, Fam161b, Pou5f1, Gm7168, Eno1b, Efcab14, Flad1, Wnt3, Commd4, Itgb1bp1, 4930433I11Rik, Slc35a5, Or52n4b, Cd209c, Ubd, Pramel3c, Plch2, Rbm10, Tmem17, Cdca3, Sdf2l1,
Mettl28, Immp1l, Sgo2a, Tmprss11c, Pde6d, Or52k2, Mcm10, Pde1a, Commd10, AY358078, Csgalnact1, AW551984, Tctn2, Ncapd2, Dnm2, Taar8b, Chrm4, Prpf38a, Or8h9, Or6c204, Or52ab7, Nudt12, Prpsap2, Pwp1, Tgm3,
Vmn1r143, Cyp21a1, Ferry3, Serpinb9c, BC052040, Ppox, Tubb4b, Pcdh15, Stard4, Kcnb2, Rbm15, Cep192, Vmn1r91, Pramel55, Nek3, Mobp, Potefam3a, Or5h22, Ugt1a1, Mff, Amy2a5, Serpinb6c, Capzb, Try10, Il11ra2,
Krt72, Ttll7, Elk1, Ifi44, Coprs, Pabpn1, Has3, Ralyl, Rec8, Or11n2, Rhof, Omt2a, Rgn, Bpifa3, Rpl39l, Itgb1bp2, Gm6222, Or14a259, Skint3, Cbx5, Kcnc3, Lmnb2, Spata31d1c, Zfp300, Lpcat3,
Vmn1r93, Gpld1, Or51af1, Slc25a28, Tex28, Slc51a, Bckdhb, Dsg1b, Zdhhc13, Enpp7, Ogdh, Ankdd1b, Prr11, Usp17lc, Marchf3, Tceal6, H2-M1, Uqcc6, P4ha2, Ap3m2, H3c4, Ifit3, Arrdc4, Rhox10, Prmt1,
Mlc1, Col6a5, Lrrc45, Tktl2, Lysmd4
